CHLORDIAZEPOXIDE
Homo sapiens, DGIdb

Targets (21):
- AR (androgen receptor): DTC
- GABRA1 (gamma-aminobutyric acid type A receptor subunit alpha1): positive modulator; ChEMBL, TEND, TdgClinicalTrial
- GABRA2 (gamma-aminobutyric acid type A receptor subunit alpha2): positive modulator; ChEMBL, TEND, TdgClinicalTrial
- GABRA3 (gamma-aminobutyric acid type A receptor subunit alpha3): positive modulator; ChEMBL, TEND, TdgClinicalTrial
- GABRA4 (gamma-aminobutyric acid type A receptor subunit alpha4): positive modulator; ChEMBL, TEND, TdgClinicalTrial
- GABRA5 (gamma-aminobutyric acid type A receptor subunit alpha5): positive modulator; ChEMBL, TEND, TdgClinicalTrial
- GABRA6 (gamma-aminobutyric acid type A receptor subunit alpha6): positive modulator; ChEMBL, TEND, TdgClinicalTrial
- GABRB1 (gamma-aminobutyric acid type A receptor subunit beta1): positive modulator; ChEMBL, TEND, TdgClinicalTrial
- GABRB2 (gamma-aminobutyric acid type A receptor subunit beta2): positive modulator; ChEMBL, TEND, TdgClinicalTrial
- GABRB3 (gamma-aminobutyric acid type A receptor subunit beta3): positive modulator; ChEMBL, TEND, TdgClinicalTrial
- GABRD (gamma-aminobutyric acid type A receptor subunit delta): positive modulator; ChEMBL, TEND, TdgClinicalTrial
- GABRE (gamma-aminobutyric acid type A receptor subunit epsilon): positive modulator; ChEMBL, TEND, TdgClinicalTrial
- GABRG1 (gamma-aminobutyric acid type A receptor subunit gamma1): positive modulator; ChEMBL, TEND, TdgClinicalTrial
- GABRG2 (gamma-aminobutyric acid type A receptor subunit gamma2): positive modulator; ChEMBL, TEND, TdgClinicalTrial
- GABRG3 (gamma-aminobutyric acid type A receptor subunit gamma3): positive modulator; ChEMBL, TEND, TdgClinicalTrial
- GABRP (gamma-aminobutyric acid type A receptor subunit pi): positive modulator; ChEMBL, TEND, TdgClinicalTrial
- GABRQ (gamma-aminobutyric acid type A receptor subunit theta): positive modulator; ChEMBL, TEND, TdgClinicalTrial
- GABRR1 (gamma-aminobutyric acid type A receptor subunit rho1): TEND, TdgClinicalTrial
- GABRR2 (gamma-aminobutyric acid type A receptor subunit rho2): TEND, TdgClinicalTrial
- GABRR3 (gamma-aminobutyric acid type A receptor subunit rho3): TEND, TdgClinicalTrial
- TSPO (translocator protein): TTD
